Organism: Danio rerio
Source: Gene Ontology annotations
Aspect: biological process
Evidence codes: IBA biological aspect of ancestor; IEA electronic annotation; IMP mutant phenotype; ISS sequence or structural similarity

Genes annotated directly (7):
- nrarpb (NOTCH regulated ankyrin repeat protein b): acts upstream of or within, IMP PMID:19154719 | involved in, IEA
- efna5a (ephrin A5a): involved in, IBA
- adam8b (ADAM metallopeptidase domain 8b): involved in, IBA
- nrarpa (NOTCH regulated ankyrin repeat protein a): acts upstream of or within, IMP PMID:19154719 | involved in, IEA
- efna5b (ephrin A5b): involved in, ISS; IBA
- ephb3a (eph receptor B3a): involved in, ISS
- jak3 (Janus kinase 3 (a protein tyrosine kinase, leukocyte)): involved in, IEA

Further genes annotated to more specific terms (59):
acvr1l, ambra1a, ambra1b, arg1, b2m, b2ml, bcl6aa, brd4, cdh5, crip2, cxcl8a, dock8, ela2, emilin2a, emilin2b, fermt3a, fermt3b, fga, flot2a, gpr183a, gsc, hspa4l, htt, ifngr1, loxl3a,
loxl3b, mettl3, mhc2d4b, mhc2d8.35a1, mhc2d8.35b2, mhc2d8.46a, mhc2dbb, mhc2dga, mhc2dhb, nedd4a, nexmifa, opa1, pag1, pdpn, ripor2, runx1, si:dkey-169i5.4, si:dkey-208m12.2, si:dkey-224b4.5, si:dkey-70p6.1, tenm3, tet2, tet3, tmx1, tnfaip8l2a,
tnfaip8l2b, ythdf2, zeb1a, zgc:123297, zgc:153759, zgc:153911, zgc:162154, zmp:0000001006, znf703

GO term: regulation of cell-cell adhesion
Any process that modulates the frequency, rate or extent of attachment of a cell to another cell.
Identifier: GO:0022407
Parent terms: is a regulation of cell adhesion
Regulates: regulates cell-cell adhesion
Child terms with annotated genes: negative regulation of cell-cell adhesion (25); positive regulation of cell-cell adhesion (20); regulation of cell-cell adhesion mediated by integrin (2); regulation of homotypic cell-cell adhesion (6); regulation of heterotypic cell-cell adhesion (1); regulation of calcium-dependent cell-cell adhesion (1); regulation of cell-cell adhesion involved in gastrulation (1); regulation of leukocyte cell-cell adhesion (32); regulation of homophilic cell adhesion (1); regulation of cell-cell adhesion mediated by cadherin (3)
